Set: PMC8502877-Table 4.XLSX-down COM Vs Control-Unnamed 20
Species: Homo sapiens
Database: Enrichr library Rummagene signatures
Study: PMC8502877
Set type: gene sets mined from supplementary tables of open-access papers
Resource: https://rummagene.com/

Labelled down (14):
ITGA9, NECAB1, ZFPM2, FAM13A, MRPL30, LHFPL3, SFTPD, ACTN3, SSH2, ZCCHC24, HIPK1, RBBP8, FOXD3, NEFL
